# Gonadal Dysgenesis

Organism: Homo sapiens
Source: DisGeNET, all sources
Class: Congenital Abnormality

Score 0.3 or more (3):
NR5A1, NUP107, FMR1

Score 0.1 to 0.3 (30):
- SRY (sex determining region Y)
- WT1 (WT1 transcription factor)
- MAP3K1 (mitogen-activated protein kinase kinase kinase 1)
- SOX9 (SRY-box transcription factor 9)
- NR0B1 (nuclear receptor subfamily 0 group B member 1)
- ZFPM2 (zinc finger protein, FOG family member 2)
- SPIDR (scaffold protein involved in DNA repair)
- ERCC2 (ERCC excision repair 2, TFIIH core complex helicase subunit)
- ERCC3 (ERCC excision repair 3, TFIIH core complex helicase subunit)
- FGFR3 (fibroblast growth factor receptor 3)
- FSHR (follicle stimulating hormone receptor)
- GATA4 (GATA binding protein 4)
- GTF2E2 (general transcription factor IIE subunit 2)
- HSD17B4 (hydroxysteroid 17-beta dehydrogenase 4)
- KIT (KIT proto-oncogene, receptor tyrosine kinase)
- STK11 (serine/threonine kinase 11)
- VAMP7 (vesicle associated membrane protein 7)
- RNF113A (ring finger protein 113A)
- BCL10 (BCL10 immune signaling adaptor)
- BMP15 (bone morphogenetic protein 15)
- RXYLT1 (ribitol xylosyltransferase 1)
- PSMC3IP (PSMC3 interacting protein)
- DHH (desert hedgehog signaling molecule)
- WWOX (WW domain containing oxidoreductase)
- TWNK (twinkle mtDNA helicase)
- MRPS22 (mitochondrial ribosomal protein S22)
- DMRT3 (doublesex and mab-3 related transcription factor 3)
- TOE1 (target of EGR1, exonuclease)
- MPLKIP (M-phase specific PLK1 interacting protein)
- GTF2H5 (general transcription factor IIH subunit 5)

Score below 0.1, mostly text-mined (20):
DMRT1, AMH, AR, CD38, CYP21A2, FANCA, FGF9, GART, HLA-A, SHBG, SRD5A2, SSRP1, PPIG, MAMLD1, PAICS, DMRT2, SOX8, PPP2R3C, LHX9, DHX37

UMLS: C0018051
